# PC(20:1(11Z)/P-18:1(11Z))

Organism: Homo sapiens
Source: Harmonizome dataset HMDB Metabolites of Enzymes
Set type: metabolite
Association: protein-metabolite associations by manual literature curation
Measurement: association by literature curation

Genes (77):
PLD4, PITPNA, PLSCR4, ATP11B, PLA2G4F, PLA2G5, PLA2G4E, PLSCR2, ATP8B3, LPCAT1, LPCAT3, PLA2G3, LYPLA2, ABCB4, SCGB1A1, PLTP, PEBP1, PLA2G4C, PLD3, PLSCR3, PLA2G6, PLD6, PCYT1B, CEPT1, ATP8A2,
PNPLA6, PLA2G2D, ATP11A, PLSCR5, ATP10A, PCTP, MOGAT2, PLA2G4D, PLA2G4A, BDH1, PLA2G1B, PLD2, PLA2G4B, PLA2G15, PLA2G2C, PITPNM1, LYPLA1, PLB1, ATP8B2, ATP10D, PEMT, PITPNB, PLA2G10, ARFGAP1, PLA2G2A,
APOA5, SGMS1, PLA2G12A, CLC, PCYT1A, LRAT, ATP8A1, LCAT, PLA2G2F, ATP11C, ATP8B1, PITPNM2, PTDSS1, PLA2G2E, ATP9A, CHPT1, PLSCR1, PLCD3, ATP10B, PEBP4, PLA2G12B, SGMS2, CHKA, PLD1, PITPNM3,
ATP8B4, LPCAT2

Link: http://www.hmdb.ca/metabolites/HMDB08326
